# 6-phosphogluconolactonase activity

Organism: Saccharomyces cerevisiae S288C
Source: Gene Ontology annotations
Aspect: molecular function
Evidence codes: IBA biological aspect of ancestor; IEA electronic annotation; IGI genetic interaction; RCA reviewed computational analysis

Catalysis of the reaction: 6-O-phosphono-D-glucono-1,5-lactone + H2O = 6-phospho-D-gluconate + H+.

Genes annotated directly (4):
- SOL1 (Sol1p): enables, IEA
- SOL2 (Sol2p): enables, IEA
- SOL3 (6-phosphogluconolactonase SOL3): enables, IGI with SOL4 PMID:15454531; IEA; IBA; RCA (part of pentose-phosphate shunt, oxidative branch; occurs in cytosol; has input water; has input 6-O-phosphonato-D-glucono-1,5-lactone(2-); has output hydron); 1 more
- SOL4 (6-phosphogluconolactonase SOL4): enables, IGI with SOL3 PMID:15454531; IEA; IBA; RCA (part of pentose-phosphate shunt, oxidative branch; occurs in cytosol; has input water; has input 6-O-phosphonato-D-glucono-1,5-lactone(2-); has output hydron); 1 more

Identifier: GO:0017057
Parent terms: is a carboxylic ester hydrolase activity
